Irregularity of vertebral bodies
Homo sapiens, Human Phenotype Ontology gene annotations

Identifier: HP:0004582
Parent terms: is a Abnormal vertebral body morphology

Genes with this phenotype in their diseases (3):
- COG4 (component of oligomeric golgi complex 4): Microcephalic osteodysplastic dysplasia, Saul-Wilson type (ORPHA:85172, very frequent)
- CCN6 (cellular communication network factor 6): Progressive pseudorheumatoid dysplasia (ORPHA:1159, frequent)
- COG1 (component of oligomeric golgi complex 1): COG1-CDG (ORPHA:263508, frequent)
